GO term: ER to Golgi ceramide transport
Species: Schizosaccharomyces pombe
Database: Gene Ontology annotations
Description: The directed movement of a ceramide from the endoplasmic reticulum (ER) to the Golgi. Ceramides are a class of lipid composed of sphingosine linked to a fatty acid.
Identifier: GO:0035621
Synonyms: endoplasmic reticulum to Golgi ceramide transport; ER to Golgi ceramide translocation; non-vesicular ceramide trafficking
Parent terms: is a intracellular lipid transport; is a ceramide transport
Aspect: biological process
Evidence codes: IBA biological aspect of ancestor; ISO sequence orthology; ISS sequence or structural similarity

Genes annotated directly (2):
- svf2 (ER to Golgi ceramide transport protein, lipocalin superfamily Svf2): involved in, ISO
- svf1 (ER to Golgi ceramide transport protein, lipocalin superfamily Svf1): involved in, ISS

Genes annotated directly: involved in, IBA (4):
nvj2, tcb1, tcb3, osh3
